# Regulation of RhoA activity

Organism: Rattus norvegicus
Source: NCI-Nature Pathway Interaction Database, Enrichment Map gene sets
Note: members projected from human orthologs

Genes (34):
Abr, Arap1, Arhgap35, Arhgap4, Arhgap5, Arhgap8, Arhgap9, Arhgdia, Arhgdib, Arhgdig, Arhgef1, Arhgef11, Arhgef12, Arhgef15, Arhgef2, Arhgef25, Arhgef28, Arhgef3, Arhgef5, Bcr, Cdkn1b, Def6, Ect2, Farp1, Mcf2l,
Net1, Ngef, Ophn1, Rhoa, Srgap1, Trio, Vav1, Vav2, Vav3
